# familial partial lipodystrophy type 3

Organism: Danio rerio
Source: Alliance of Genome Resources disease annotations
Evidence codes: IEA electronic annotation

A familial partial lipodystrophy characterized by autosomal dominant inheritance that has material basis in mutation in the PPARG gene on chromosome 3p25.

Associated genes (1):
- pparg (peroxisome proliferator-activated receptor gamma): implicated via orthology, IEA based on PPARG (Hsa)

Identifier: DOID:0070204
Synonyms: familial partial lipodystrophy associated with PPARG mutations; FPLD3; PPARG-related familial partial lipodystrophy; PPARG-related FPLD
Parent terms: is a familial partial lipodystrophy; is a autosomal dominant disease
